alpha-amino-acid esterase activity
Mus musculus, Gene Ontology annotations

Catalysis of the reaction: an alpha-amino acid ester + H2O = an alpha-amino acid + an alcohol.

Identifier: GO:0047658
Synonyms: a-amino-acid esterase activity
Parent terms: is a carboxylic ester hydrolase activity
Aspect: molecular function
Evidence codes: IEA electronic annotation; ISO sequence orthology; ISS sequence or structural similarity

Genes annotated directly (1):
- Bphl (biphenyl hydrolase like): enables, ISS; IEA; ISO
